autosomal recessive distal hereditary motor neuronopathy
Homo sapiens, Alliance of Genome Resources disease annotations

A spinal muscular atrophy that has material basis in autosomal recessive inheritance.

Identifier: DOID:0111197
Synonyms: autosomal recessive distal spinal muscular atrophy
Parent terms: is a autosomal recessive disease; is a spinal muscular atrophy
Child terms with annotated genes: autosomal recessive distal hereditary motor neuronopathy 6 (1); autosomal recessive distal hereditary motor neuronopathy 7 (1); autosomal recessive distal hereditary motor neuronopathy 8 (1); autosomal recessive distal hereditary motor neuronopathy 9 (1); autosomal recessive distal hereditary motor neuronopathy 10 (1); autosomal recessive distal hereditary motor neuronopathy 1 (1); autosomal recessive distal hereditary motor neuronopathy 2 (1); autosomal recessive distal hereditary motor neuronopathy 4 (1); autosomal recessive distal hereditary motor neuronopathy 5 (1)
Evidence codes: IAGP association of genotype and phenotype

Associated genes (1):
- RTN2 (reticulon 2): implicated, IAGP

Further genes annotated to more specific terms (9):
COQ7 DNAJB2 IGHMBP2 PLEKHG5 REEP1 SIGMAR1 SORD VRK1 VWA1
